Organism: Drosophila melanogaster
Source: FlyBase phenotype annotations (phenotypic class, or the anatomical structure affected)

Genes whose perturbation gives this phenotype (3):
- psidin (phagocyte signaling impaired): psidin<1> (somatic clone) PMID:23152593
- ham (hamlet): ham<1> (somatic clone) PMID:22197833
- Sema1a (Semaphorin 1a): Sema1a<k13702> (cell non-autonomous, somatic clone) PMID:17224402

Phenotype: adult olfactory receptor neuron Or46aA
Adult olfactory receptor neuron (ORN) that expresses Or46aA and has its sensory dendrite in maxillary palp basiconic sensillum pb2 (Benton et al., 2025). It responds to phenol and methylphenols (Benton et al., 2025). Its axon innervates antennal lobe glomerulus VA7l, bilaterally (Benton et al., 2025). It expresses sNPF (Carlsson et al., 2010). It develops from an Nab precursor (Benton et al., 2025). There are approximately 8-12 of these cells on each side (Grabe et al., 2016; Benton et al., 2025).
Identifier: FBbt:00067052
Synonyms: adult ORN Or46a; odorant receptor neuron Or46a; ORN (Or46aA); ORN pb2B; ORN_VA7l
Parent terms: is a adult antennal olfactory receptor neuron; is a maxillary palp olfactory receptor neuron; is a sNPF neuron; is a bilateral antennal lobe receptor neuron; is a adult neurosecretory neuron; is a adult peptidergic neuron
